Transcription factor: Pax3 (paired box 3)
Species: Mus musculus
Database: TFLink, small-scale evidence

Targets (24):
- -: inferred by curator [TRED]; PMID 17202159
- Bmp4 (bone morphogenetic protein 4): inferred by curator [TRED]; PMID 17202159
- Dct (dopachrome tautomerase): inferred by curator [TRRUST]; PMID 29087512, 16857183
- Dmrt2 (doublesex and mab-3 related transcription factor 2): inferred by curator [TRRUST]; PMID 20368965, 29087512
- Fgfr4 (fibroblast growth factor receptor 4): inferred by curator [TRRUST]; PMID 29087512, 18593883
- Hes1 (hes family bHLH transcription factor 1): inferred by curator [TRRUST]; PMID 18308300, 29087512
- Itm2a (integral membrane protein 2A): inferred by curator [TRRUST]; PMID 29087512, 23650549
- Lbx2 (ladybird homeobox 2): inferred by curator [TRRUST]; PMID 29087512, 17492753
- Lef1 (lymphoid enhancer binding factor 1): inferred by curator [TRRUST]; PMID 20006729, 29087512
- Mbp (myelin basic protein): inferred by curator [TRRUST]; PMID 7546735, 29087512
- Mcm5 (minichromosome maintenance complex component 5): inferred by curator [TRED]; PMID 17202159
- Met (met proto-oncogene, receptor tyrosine kinase): inferred by curator [TRRUST]; PMID 8633043, 29087512, 9464541; chromatin immunoprecipitation assay, inferred by curator [GTRD, TRED]; inferred by curator [TRED]; PMID 27924024, 17202159
- Mitf (melanogenesis associated transcription factor): inferred by curator [TRRUST]; PMID 10942418, 15729346, 29087512
- Msx2 (msh homeobox 2): inferred by curator [TRRUST]; PMID 18849531, 29087512
- Myf5 (myogenic factor 5): chromatin immunoprecipitation assay, inferred by curator [GTRD, TRRUST]; PMID 16951257, 24036067, 29087512, 27924024, 17301086, 19022756
- Myod1 (myogenic differentiation 1): inferred by curator [TRED, TRRUST]; PMID 10529415, 17202159, 17275805, 29087512, 18854138
- Neurog2 (neurogenin 2): inferred by curator [TRRUST]; PMID 18308300, 29087512
- Pou3f2 (POU domain, class 3, transcription factor 2): inferred by curator [TRRUST]; PMID 22988297, 29087512
- Sltm (SAFB-like, transcription modulator): inferred by curator [TRRUST]; PMID 8633043, 29087512, 9464541
- Spry1 (sprouty RTK signaling antagonist 1): inferred by curator [TRRUST]; PMID 29087512, 18593883
- St8sia2 (ST8 alpha-N-acetyl-neuraminide alpha-2,8-sialyltransferase 2): inferred by curator [TRRUST]; PMID 29087512, 11590174
- Tgfb2 (transforming growth factor, beta 2): inferred by curator [TRRUST]; PMID 29087512, 16787918
- Tyrp1 (tyrosinase-related protein 1): inferred by curator [TRRUST]; PMID 10480898, 29087512
- Wnt1 (WNT family member 1): inferred by curator [TRRUST]; PMID 18086577, 29087512
